# recurrent gastric cancer

Organism: Homo sapiens
Source: DisGeNET, all sources
Class: Neoplastic Process

Score below 0.1, mostly text-mined (16):
- ERBB2 (erb-b2 receptor tyrosine kinase 2)
- CD28 (CD28 molecule)
- CD44 (CD44 molecule (IN blood group))
- CDH1 (cadherin 1)
- DPYD (dihydropyrimidine dehydrogenase)
- IL10 (interleukin 10)
- PDCD1 (programmed cell death 1)
- PMP22 (peripheral myelin protein 22)
- PDLIM7 (PDZ and LIM domain 7)
- ZNF654 (zinc finger protein 654)
- CHFR (checkpoint with forkhead and ring finger domains)
- CHPT1 (choline phosphotransferase 1)
- ANKRD36B (ankyrin repeat domain 36B)
- DHDDS (dehydrodolichyl diphosphate synthase subunit)
- MUC16 (mucin 16, cell surface associated)
- CD24 (CD24 molecule)

UMLS: C0278502
